Organism: Homo sapiens
Source: CellMarker 2.0
Tissue: Liver
Condition: Hepatocellular Carcinoma

Marker genes (3):
- BATF (basic leucine zipper ATF-like transcription factor): review (PMID 35304295)
- FOXP3 (forkhead box P3): review (PMID 35304295)
- ID3 (inhibitor of DNA binding 3): review (PMID 35304295)

Cell type: Double-positive Treg cell, Liver, Hepatocellular Carcinoma
Papers: Understanding initiation and progression of hepatocellular carcinoma through single cell sequencing. Biochimica et biophysica acta. Reviews on cancer 2022 (PMID 35304295)
